# PD092210

Organism: Homo sapiens
Source: Probes & Drugs

Targets (5):
- ADRA1A (adrenoceptor alpha 1A): cellular pActivity 7.96
- DRD2 (dopamine receptor D2): cellular pActivity 7.66
- HTR1A (5-hydroxytryptamine receptor 1A): biochemical pActivity 7.38
- HTR2A (5-hydroxytryptamine receptor 2A): cellular pActivity 8.32
- KCNH2 (potassium voltage-gated channel subfamily H member 2): cellular pActivity 6.57
